# hsa-miR-523

Organism: Homo sapiens
Source: Enrichr library TargetScan microRNA 2017
Set type: predicted targets of a microRNA
Resource: http://www.targetscan.org/

Genes (88):
- ABHD15 (abhydrolase domain containing 15)
- AKAP17A (A-kinase anchoring protein 17A)
- ARL6IP1 (ARL6 interacting reticulophagy regulator 1)
- ASCL1 (achaete-scute family bHLH transcription factor 1)
- BDNF (brain derived neurotrophic factor)
- BEND3 (BEN domain containing 3)
- BICD2 (BICD cargo adaptor 2)
- CAMK2A (calcium/calmodulin dependent protein kinase II alpha)
- CCDC3 (coiled-coil domain containing 3)
- CDC6 (cell division cycle 6)
- CHST3 (carbohydrate sulfotransferase 3)
- CPLX1 (complexin 1)
- CTNND2 (catenin delta 2)
- CTPS1 (CTP synthase 1)
- DHCR7 (7-dehydrocholesterol reductase)
- DHRS13 (dehydrogenase/reductase 13)
- DHRSX (dehydrogenase/reductase X-linked)
- DNMT3A (DNA methyltransferase 3 alpha)
- EDARADD (EDAR associated via death domain)
- EHD1 (EH domain containing 1)
- EPS15L1 (epidermal growth factor receptor pathway substrate 15 like 1)
- FAM53B (family with sequence similarity 53 member B)
- FBXL18 (F-box and leucine rich repeat protein 18)
- FLT4 (fms related receptor tyrosine kinase 4)
- FZD8 (frizzled class receptor 8)
- GNB1 (G protein subunit beta 1)
- GPSM2 (G protein signaling modulator 2)
- HINT3 (histidine triad nucleotide binding protein 3)
- HOXB9 (homeobox B9)
- HSD17B1 (hydroxysteroid 17-beta dehydrogenase 1)
- HSDL1 (hydroxysteroid dehydrogenase like 1)
- IER5 (immediate early response 5)
- IL36G (interleukin 36 gamma)
- JAKMIP3 (Janus kinase and microtubule interacting protein 3)
- KIAA0930 (KIAA0930)
- KIF5C (kinesin family member 5C)
- LASP1 (LIM and SH3 protein 1)
- LRRC45 (leucine rich repeat containing 45)
- MAFB (MAF bZIP transcription factor B)
- MYO5A (myosin VA)
- MYT1 (myelin transcription factor 1)
- NEBL (nebulette)
- NKX2-5 (NK2 homeobox 5)
- NPTX1 (neuronal pentraxin 1)
- OLIG2 (oligodendrocyte transcription factor 2)
- PCGF3 (polycomb group ring finger 3)
- PDXK (pyridoxal kinase)
- PIK3CD (phosphatidylinositol-4,5-bisphosphate 3-kinase catalytic subunit delta)
- PRICKLE4 (prickle planar cell polarity protein 4)
- PSEN1 (presenilin 1)
- RBM33 (RNA binding motif protein 33)
- RCOR1 (REST corepressor 1)
- RGS9BP (regulator of G protein signaling 9 binding protein)
- RNASEK (ribonuclease K)
- SECTM1 (secreted and transmembrane 1)
- SF1 (splicing factor 1)
- SHISA9 (shisa family member 9)
- SIAE (sialic acid acetylesterase)
- SLC23A1 (solute carrier family 23 member 1)
- SLC29A4 (solute carrier family 29 member 4)
- SLC43A2 (solute carrier family 43 member 2)
- SOX1 (SRY-box transcription factor 1)
- SS18L1 (SS18L1 subunit of BAF chromatin remodeling complex)
- SSTR1 (somatostatin receptor 1)
- ST14 (ST14 transmembrane serine protease matriptase)
- STC2 (stanniocalcin 2)
- STK40 (serine/threonine kinase 40)
- SVIP (small VCP interacting protein)
- SYNJ2BP (synaptojanin 2 binding protein)
- TASOR (transcription activation suppressor)
- TCERG1L (transcription elongation regulator 1 like)
- TDRP (testis development related protein)
- TEF (TEF transcription factor, PAR bZIP family member)
- TEKT4 (tektin 4)
- TMEM107 (transmembrane protein 107)
- TMEM170B (transmembrane protein 170B)
- TMEM236 (transmembrane protein 236)
- TNRC6B (trinucleotide repeat containing adaptor 6B)
- TTLL12 (tubulin tyrosine ligase like 12)
- UBE2J2 (ubiquitin conjugating enzyme E2 J2)
- URGCP (upregulator of cell proliferation)
- ZFTA (zinc finger translocation associated)
- ZIC4 (Zic family zinc finger 4)
- ZNF135 (zinc finger protein 135)
- ZNF701 (zinc finger protein 701)
- ZNF747 (zinc finger protein 747)
- ZNF805 (zinc finger protein 805)
- ZSCAN2 (zinc finger and SCAN domain containing 2)
